Gene list: PMC5964334 F6
Species: Homo sapiens
Database: Enrichr library PFOCR Pathways 2023
Study: PMC5964334
Set type: genes read from a pathway figure of a published paper
Resource: https://pfocr.wikipathways.org/

Genes (12):
PDK1, ESR2, EGFR, IRS1, DNMT1, TNF, STAT3, TLR9, ESR1, IGF1R, EGF, IGF1
